Diagnosis, Psychiatric
Homo sapiens, Enrichr library DisGeNET

Set type: genes associated with a disease
Resource: https://www.disgenet.org

Genes (30):
ABCB1, AGO2, BDNF, BRAF, CCN6, CNTNAP2, COMT, DDC, DGCR8, DIPK1A, DTNBP1, GAD2, HPD, IFNA2, LMO3, LMX1B, MAOA, MTHFR, NALCN, NALCN-AS1, NCKAP5, NOS1, OPRK1, PHF8, POMC,
RIN2, SLC6A3, TRPC6, VSX1, XK
